Regulon: AT5G02460 binding targets (part 3 of 4)
Species: Arabidopsis thaliana
Database: Plant Cistrome DAP-seq (O'Malley et al. 2016)
Family: C2C2dof
Product: Dof-type zinc finger DNA-binding family protein
GEO sample: GSM1925175
Assay: DAP-seq on native, methylated leaf genomic DNA
Peaks: 30519
Target rule: peak summit from 1,000 bp upstream to 200 bp downstream of the gene start

Genes with a peak near their start, continued:
AT4G18596, AT4G18630, AT4G18690, AT4G18692, AT4G18720, AT4G18820, AT4G18823, AT4G18840, AT4G18850, AT4G18920, AT4G18930, AT4G18950, AT4G18975, AT4G19050, AT4G19060, AT4G19150, AT4G19160, AT4G19180, AT4G19191, AT4G19200, AT4G19220, AT4G19250, AT4G19360, AT4G19370, AT4G19380,
AT4G19400, AT4G19410, AT4G19440, AT4G19450, AT4G19460, AT4G19520, AT4G19530, AT4G19570, AT4G19590, AT4G19645, AT4G19650, AT4G19670, AT4G19730, AT4G19740, AT4G19760, AT4G19830, AT4G19940, AT4G19950, AT4G19970, AT4G20040, AT4G20095, AT4G20150, AT4G20160, AT4G20190, AT4G20320,
AT4G20430, AT4G20450, AT4G20760, AT4G20770, AT4G20790, AT4G20800, AT4G20880, AT4G20930, AT4G20970, AT4G20980, AT4G21216, AT4G21240, AT4G21310, AT4G21366, AT4G21450, AT4G21500, AT4G21520, AT4G21630, AT4G21700, AT4G21705, AT4G21870, AT4G21880, AT4G21895, AT4G21910, AT4G21920,
AT4G21950, AT4G21970, AT4G22060, AT4G22160, AT4G22165, AT4G22170, AT4G22190, AT4G22212, AT4G22214, AT4G22233, AT4G22250, AT4G22280, AT4G22350, AT4G22360, AT4G22440, AT4G22505, AT4G22513, AT4G22560, AT4G22620, AT4G22720, AT4G22730, AT4G22758, AT4G22770, AT4G22900, AT4G22940,
AT4G22960, AT4G22980, AT4G22990, AT4G23040, AT4G23050, AT4G23110, AT4G23350, AT4G23370, AT4G23380, AT4G23390, AT4G23432, AT4G23440, AT4G23520, AT4G23530, AT4G23580, AT4G23590, AT4G23610, AT4G23620, AT4G23670, AT4G23720, AT4G23730, AT4G23770, AT4G23780, AT4G23870, AT4G23880,
AT4G23882, AT4G23895, AT4G24015, AT4G24025, AT4G24026, AT4G24030, AT4G24050, AT4G24060, AT4G24090, AT4G24110, AT4G24140, AT4G24170, AT4G24175, AT4G24204, AT4G24231, AT4G24265, AT4G24300, AT4G24310, AT4G24320, AT4G24420, AT4G24430, AT4G24480, AT4G24565, AT4G24610, AT4G24710,
AT4G24805, AT4G24970, AT4G24973, AT4G24974, AT4G25150, AT4G25160, AT4G25170, AT4G25225, AT4G25280, AT4G25330, AT4G25400, AT4G25433, AT4G25580, AT4G25600, AT4G25790, AT4G25835, AT4G25870, AT4G25885, AT4G25920, AT4G25980, AT4G26020, AT4G26030, AT4G26040, AT4G26060, AT4G26130,
AT4G26225, AT4G26230, AT4G26280, AT4G26390, AT4G26400, AT4G26410, AT4G26470, AT4G26483, AT4G26488, AT4G26490, AT4G26540, AT4G26582, AT4G26620, AT4G26660, AT4G26675, AT4G26701, AT4G26710, AT4G26790, AT4G26810, AT4G26830, AT4G26880, AT4G26910, AT4G26940, AT4G26950, AT4G27220,
AT4G27240, AT4G27350, AT4G27360, AT4G27415, AT4G27435, AT4G27450, AT4G27560, AT4G27585, AT4G27590, AT4G27595, AT4G27660, AT4G27740, AT4G27745, AT4G27810, AT4G27840, AT4G27850, AT4G27870, AT4G27885, AT4G27890, AT4G27980, AT4G28080, AT4G28100, AT4G28140, AT4G28150, AT4G28180,
AT4G28181, AT4G28260, AT4G28290, AT4G28300, AT4G28330, AT4G28370, AT4G28380, AT4G28410, AT4G28430, AT4G28690, AT4G28703, AT4G28770, AT4G28775, AT4G28780, AT4G28800, AT4G28811, AT4G28815, AT4G28820, AT4G28830, AT4G28840, AT4G28920, AT4G28930, AT4G28940, AT4G29020, AT4G29030,
AT4G29033, AT4G29035, AT4G29100, AT4G29103, AT4G29110, AT4G29200, AT4G29370, AT4G29450, AT4G29490, AT4G29560, AT4G29590, AT4G29600, AT4G29620, AT4G29640, AT4G29650, AT4G29654, AT4G29680, AT4G29690, AT4G29780, AT4G29790, AT4G29920, AT4G29950, AT4G29960, AT4G29970, AT4G30020,
AT4G30040, AT4G30130, AT4G30250, AT4G30260, AT4G30330, AT4G30350, AT4G30410, AT4G30500, AT4G30620, AT4G30630, AT4G30670, AT4G30770, AT4G30790, AT4G30825, AT4G30830, AT4G30940, AT4G31000, AT4G31010, AT4G31020, AT4G31030, AT4G31040, AT4G31050, AT4G31100, AT4G31110, AT4G31140,
AT4G31240, AT4G31248, AT4G31250, AT4G31265, AT4G31270, AT4G31280, AT4G31290, AT4G31360, AT4G31408, AT4G31410, AT4G31450, AT4G31460, AT4G31620, AT4G31640, AT4G31660, AT4G31695, AT4G31740, AT4G31760, AT4G31830, AT4G31880, AT4G31895, AT4G31960, AT4G31985, AT4G32000, AT4G32020,
AT4G32090, AT4G32105, AT4G32110, AT4G32140, AT4G32190, AT4G32265, AT4G32272, AT4G32285, AT4G32330, AT4G32342, AT4G32350, AT4G32360, AT4G32370, AT4G32390, AT4G32475, AT4G32480, AT4G32600, AT4G32620, AT4G32670, AT4G32700, AT4G32750, AT4G32760, AT4G32780, AT4G32785, AT4G32820,
AT4G32860, AT4G32920, AT4G32924, AT4G32930, AT4G32950, AT4G32960, AT4G32970, AT4G32990, AT4G33110, AT4G33130, AT4G33140, AT4G33160, AT4G33170, AT4G33230, AT4G33280, AT4G33290, AT4G33370, AT4G33380, AT4G33400, AT4G33440, AT4G33560, AT4G33565, AT4G33590, AT4G33700, AT4G33740,
AT4G33770, AT4G33820, AT4G33830, AT4G33840, AT4G33860, AT4G33870, AT4G33900, AT4G33905, AT4G33930, AT4G33940, AT4G33960, AT4G33980, AT4G33985, AT4G34180, AT4G34220, AT4G34270, AT4G34280, AT4G34320, AT4G34380, AT4G34480, AT4G34540, AT4G34555, AT4G34560, AT4G34588, AT4G34600,
AT4G34630, AT4G34750, AT4G34760, AT4G34800, AT4G34840, AT4G34881, AT4G34930, AT4G34950, AT4G34960, AT4G34975, AT4G35070, AT4G35080, AT4G35120, AT4G35200, AT4G35210, AT4G35270, AT4G35320, AT4G35335, AT4G35360, AT4G35370, AT4G35380, AT4G35510, AT4G35540, AT4G35660, AT4G35720,
AT4G35725, AT4G35730, AT4G35733, AT4G35810, AT4G35837, AT4G35850, AT4G35985, AT4G35987, AT4G36032, AT4G36140, AT4G36170, AT4G36245, AT4G36270, AT4G36430, AT4G36460, AT4G36470, AT4G36500, AT4G36510, AT4G36520, AT4G36550, AT4G36560, AT4G36590, AT4G36600, AT4G36635, AT4G36750,
AT4G36840, AT4G36860, AT4G36970, AT4G36988, AT4G37022, AT4G37080, AT4G37100, AT4G37110, AT4G37180, AT4G37210, AT4G37220, AT4G37240, AT4G37250, AT4G37280, AT4G37295, AT4G37380, AT4G37520, AT4G37530, AT4G37550, AT4G37660, AT4G37690, AT4G37810, AT4G37830, AT4G37860, AT4G37880,
AT4G37900, AT4G37950, AT4G38050, AT4G38052, AT4G38070, AT4G38215, AT4G38250, AT4G38340, AT4G38380, AT4G38480, AT4G38520, AT4G38552, AT4G38560, AT4G38660, AT4G38670, AT4G38730, AT4G38780, AT4G38781, AT4G38790, AT4G38810, AT4G38825, AT4G38900, AT4G38950, AT4G38980, AT4G39040,
AT4G39150, AT4G39160, AT4G39170, AT4G39190, AT4G39230, AT4G39235, AT4G39240, AT4G39290, AT4G39360, AT4G39380, AT4G39550, AT4G39580, AT4G39600, AT4G39630, AT4G39670, AT4G39700, AT4G39750, AT4G39753, AT4G39790, AT4G39795, AT4G39810, AT4G39820, AT4G39830, AT4G39840, AT4G39860,
AT4G39865, AT4G39870, AT4G39900, AT4G39970, AT4G39985, AT4G40040, AT4G40045, AT4G40080, AT5G01020, AT5G01030, AT5G01050, AT5G01090, AT5G01110, AT5G01140, AT5G01170, AT5G01200, AT5G01250, AT5G01300, AT5G01365, AT5G01380, AT5G01390, AT5G01430, AT5G01440, AT5G01445, AT5G01470,
AT5G01480, AT5G01610, AT5G01660, AT5G01700, AT5G01710, AT5G01712, AT5G01720, AT5G01732, AT5G01740, AT5G01850, AT5G01860, AT5G01870, AT5G01880, AT5G01881, AT5G01890, AT5G01910, AT5G01980, AT5G02330, AT5G02430, AT5G02435, AT5G02440, AT5G02480, AT5G02550, AT5G02570, AT5G02580,
AT5G02610, AT5G02640, AT5G02670, AT5G02680, AT5G02730, AT5G02760, AT5G02910, AT5G02930, AT5G02940, AT5G02950, AT5G03020, AT5G03110, AT5G03130, AT5G03140, AT5G03180, AT5G03220, AT5G03230, AT5G03250, AT5G03310, AT5G03330, AT5G03345, AT5G03380, AT5G03390, AT5G03440, AT5G03445,
AT5G03460, AT5G03480, AT5G03490, AT5G03560, AT5G03580, AT5G03590, AT5G03610, AT5G03640, AT5G03700, AT5G03750, AT5G03775, AT5G03795, AT5G03820, AT5G03830, AT5G03870, AT5G03905, AT5G03980, AT5G03990, AT5G03995, AT5G04000, AT5G04080, AT5G04090, AT5G04120, AT5G04250, AT5G04267,
AT5G04310, AT5G04350, AT5G04460, AT5G04500, AT5G04550, AT5G04670, AT5G04680, AT5G04690, AT5G04710, AT5G04730, AT5G04750, AT5G04760, AT5G04780, AT5G04860, AT5G04885, AT5G04980, AT5G05010, AT5G05020, AT5G05030, AT5G05050, AT5G05100, AT5G05113, AT5G05120, AT5G05140, AT5G05190,
AT5G05300, AT5G05310, AT5G05365, AT5G05420, AT5G05530, AT5G05650, AT5G05657, AT5G05790, AT5G05795, AT5G05830, AT5G05840, AT5G05880, AT5G05890, AT5G05960, AT5G05965, AT5G05985, AT5G06020, AT5G06043, AT5G06060, AT5G06120, AT5G06125, AT5G06130, AT5G06330, AT5G06370, AT5G06380,
AT5G06470, AT5G06480, AT5G06490, AT5G06570, AT5G06610, AT5G06630, AT5G06670, AT5G06685, AT5G06700, AT5G06790, AT5G06810, AT5G06830, AT5G06940, AT5G07020, AT5G07040, AT5G07152, AT5G07260, AT5G07310, AT5G07322, AT5G07330, AT5G07360, AT5G07400, AT5G07410, AT5G07430, AT5G07475,
AT5G07580, AT5G07650, AT5G07710, AT5G07740, AT5G07790, AT5G07800, AT5G07810, AT5G07820, AT5G07940, AT5G07980, AT5G08010, AT5G08090, AT5G08139, AT5G08230, AT5G08240, AT5G08350, AT5G08360, AT5G08390, AT5G08480, AT5G08520, AT5G08650, AT5G08660, AT5G08670, AT5G08680, AT5G08770,
AT5G08780, AT5G09300, AT5G09310, AT5G09340, AT5G09345, AT5G09370, AT5G09445, AT5G09460, AT5G09461, AT5G09462, AT5G09463, AT5G09720, AT5G09800, AT5G09820, AT5G10020, AT5G10040, AT5G10130, AT5G10235, AT5G10278, AT5G10290, AT5G10350, AT5G10400, AT5G10410, AT5G10460, AT5G10560,
AT5G10570, AT5G10580, AT5G10620, AT5G10625, AT5G10650, AT5G10700, AT5G10750, AT5G10800, AT5G10820, AT5G10830, AT5G10890, AT5G10946, AT5G10950, AT5G10970, AT5G10980, AT5G10990, AT5G11020, AT5G11070, AT5G11130, AT5G11140, AT5G11220, AT5G11330, AT5G11360, AT5G11370, AT5G11410,
AT5G11460, AT5G11470, AT5G11475, AT5G11500, AT5G11570, AT5G11580, AT5G11600, AT5G11660, AT5G11770, AT5G11780, AT5G11870, AT5G11900, AT5G11910, AT5G11960, AT5G11970, AT5G11990, AT5G12010, AT5G12043, AT5G12150, AT5G12190, AT5G12236, AT5G12310, AT5G12320, AT5G12360, AT5G12420,
AT5G12460, AT5G12470, AT5G12890, AT5G12900, AT5G12910, AT5G12930, AT5G12950, AT5G12970, AT5G13090, AT5G13100, AT5G13181, AT5G13210, AT5G13310, AT5G13370, AT5G13410, AT5G13760, AT5G13770, AT5G13810, AT5G13880, AT5G14020, AT5G14030, AT5G14090, AT5G14130, AT5G14140, AT5G14150,
AT5G14160, AT5G14210, AT5G14350, AT5G14370, AT5G14390, AT5G14440, AT5G14450, AT5G14480, AT5G14495, AT5G14500, AT5G14700, AT5G14770, AT5G14850, AT5G14860, AT5G14920, AT5G14940, AT5G14970, AT5G14995, AT5G15000, AT5G15030, AT5G15050, AT5G15110, AT5G15254, AT5G15260, AT5G15265,
AT5G15340, AT5G15360, AT5G15400, AT5G15480, AT5G15560, AT5G15640, AT5G15660, AT5G15670, AT5G15725, AT5G15750, AT5G15790, AT5G15815, AT5G15820, AT5G15845, AT5G15940, AT5G15948, AT5G15950, AT5G16010, AT5G16030, AT5G16090, AT5G16110, AT5G16220, AT5G16285, AT5G16286, AT5G16360,
AT5G16410, AT5G16420, AT5G16450, AT5G16460, AT5G16470, AT5G16500, AT5G16567, AT5G16590, AT5G16610, AT5G16650, AT5G16680, AT5G16700, AT5G16720, AT5G16870, AT5G16880, AT5G17070, AT5G17073, AT5G17080, AT5G17190, AT5G17233, AT5G17270, AT5G17470, AT5G17570, AT5G17590, AT5G17630,
AT5G17670, AT5G17720, AT5G17730, AT5G17750, AT5G17760, AT5G17795, AT5G17840, AT5G17847, AT5G17850, AT5G17960, AT5G17980, AT5G18130, AT5G18160, AT5G18180, AT5G18220, AT5G18230, AT5G18245, AT5G18260, AT5G18310, AT5G18320, AT5G18403, AT5G18407, AT5G18420, AT5G18460, AT5G18475,
AT5G18500, AT5G18550, AT5G18600, AT5G18650, AT5G18720, AT5G18730, AT5G18740, AT5G18750, AT5G18780, AT5G18840, AT5G18950, AT5G18980, AT5G18990, AT5G19060, AT5G19120, AT5G19130, AT5G19172, AT5G19175, AT5G19257, AT5G19340, AT5G19420, AT5G19430, AT5G19473, AT5G19490, AT5G19500,
AT5G19510, AT5G19590, AT5G19700, AT5G19730, AT5G19740, AT5G19830, AT5G19875, AT5G19900, AT5G19950, AT5G19960, AT5G20000, AT5G20045, AT5G20060, AT5G20100, AT5G20120, AT5G20165, AT5G20180, AT5G20220, AT5G20390, AT5G20400, AT5G20440, AT5G20500, AT5G20600, AT5G20610, AT5G20700,
AT5G20810, AT5G20840, AT5G20856, AT5G20858, AT5G20860, AT5G20885, AT5G20940, AT5G20950, AT5G21030, AT5G21090, AT5G21105, AT5G21130, AT5G21222, AT5G21910, AT5G21960, AT5G21970, AT5G22090, AT5G22120, AT5G22140, AT5G22150, AT5G22180, AT5G22190, AT5G22210, AT5G22310, AT5G22340,
AT5G22430, AT5G22490, AT5G22520, AT5G22530, AT5G22540, AT5G22550, AT5G22555, AT5G22600, AT5G22608, AT5G22680, AT5G22690, AT5G22730, AT5G22780, AT5G22788, AT5G22791, AT5G22810, AT5G22820, AT5G22850, AT5G22920, AT5G22930, AT5G22990, AT5G23027, AT5G23110, AT5G23130, AT5G23155,
AT5G23170, AT5G23240, AT5G23280, AT5G23350, AT5G23360, AT5G23370, AT5G23380, AT5G23390, AT5G23400, AT5G23405, AT5G23430, AT5G23460, AT5G23480, AT5G23520, AT5G23710, AT5G23760, AT5G23830, AT5G23850, AT5G23890, AT5G23910, AT5G23970, AT5G24000, AT5G24010, AT5G24050, AT5G24130,
AT5G24155, AT5G24165, AT5G24190, AT5G24200, AT5G24210, AT5G24220, AT5G24230, AT5G24240, AT5G24250, AT5G24318, AT5G24320, AT5G24355, AT5G24390, AT5G24430, AT5G24460, AT5G24570, AT5G24600, AT5G24610, AT5G24620, AT5G24680, AT5G24710, AT5G24750, AT5G24760, AT5G24830, AT5G24880,
AT5G24940, AT5G25020, AT5G25030, AT5G25040, AT5G25050, AT5G25100, AT5G25102, AT5G25170, AT5G25240, AT5G25265, AT5G25270, AT5G25280, AT5G25360, AT5G25410, AT5G25470, AT5G25475, AT5G25490, AT5G25510, AT5G25520, AT5G25590, AT5G25625, AT5G25630, AT5G25757, AT5G25770, AT5G25820,
AT5G25840, AT5G25850, AT5G25950, AT5G25960, AT5G25970, AT5G26080, AT5G26090, AT5G26100, AT5G26160, AT5G26180, AT5G26190, AT5G26220, AT5G26250, AT5G26260, AT5G26262, AT5G26280, AT5G26300, AT5G26330, AT5G26620, AT5G26630, AT5G26680, AT5G26710, AT5G26717, AT5G26730, AT5G26731,
AT5G26740, AT5G26749, AT5G26770, AT5G26790, AT5G26800, AT5G26848, AT5G26990, AT5G27140, AT5G27220, AT5G27238, AT5G27510, AT5G27530, AT5G27550, AT5G27690, AT5G27750, AT5G27830, AT5G27850, AT5G28000, AT5G28040, AT5G28052, AT5G28160, AT5G28237, AT5G28262, AT5G28288, AT5G28295,
AT5G28300, AT5G28400, AT5G28470, AT5G28491, AT5G28642, AT5G28690, AT5G28823, AT5G28910, AT5G28920, AT5G29560, AT5G29613, AT5G30490, AT5G30495, AT5G32440, AT5G33330, AT5G33370, AT5G34882, AT5G34930, AT5G35100, AT5G35110, AT5G35120, AT5G35160, AT5G35180, AT5G35200, AT5G35430,
AT5G35460, AT5G35470, AT5G35475, AT5G35525, AT5G35526, AT5G35560, AT5G35580, AT5G35610, AT5G35690, AT5G35695, AT5G35698, AT5G35735, AT5G35737, AT5G35830, AT5G35940, AT5G35945, AT5G35950, AT5G35960, AT5G36190, AT5G36200, AT5G36260, AT5G36300, AT5G36925, AT5G36930, AT5G37000,
AT5G37010, AT5G37150, AT5G37160, AT5G37240, AT5G37250, AT5G37310, AT5G37320, AT5G37380, AT5G37450, AT5G37474, AT5G37478, AT5G37480, AT5G37485, AT5G37490, AT5G37520, AT5G37530, AT5G37560, AT5G37710, AT5G37730, AT5G37740, AT5G37750, AT5G37760, AT5G37790, AT5G37840, AT5G37860,
AT5G37890, AT5G37900, AT5G37930, AT5G37940, AT5G37960, AT5G38000, AT5G38005, AT5G38010, AT5G38070, AT5G38080, AT5G38155, AT5G38160, AT5G38170, AT5G38195, AT5G38197, AT5G38200, AT5G38210, AT5G38212, AT5G38220, AT5G38240, AT5G38270, AT5G38310, AT5G38320, AT5G38340, AT5G38344,
AT5G38350, AT5G38360, AT5G38370, AT5G38440, AT5G38570, AT5G38620, AT5G38650, AT5G38690, AT5G38760, AT5G38780, AT5G38790, AT5G38820, AT5G38895, AT5G38930, AT5G38960, AT5G39090, AT5G39230, AT5G39250, AT5G39330, AT5G39380, AT5G39410, AT5G39471, AT5G39480, AT5G39490, AT5G39560,
AT5G39570, AT5G39580, AT5G39581, AT5G39670, AT5G39770, AT5G39785, AT5G39850, AT5G39870, AT5G39880, AT5G40000, AT5G40050, AT5G40060, AT5G40150, AT5G40155, AT5G40250, AT5G40270, AT5G40348, AT5G40400, AT5G40405, AT5G40460, AT5G40470, AT5G40520, AT5G40530, AT5G40540, AT5G40600,
AT5G40620, AT5G40630, AT5G40640, AT5G40680, AT5G40700, AT5G40710, AT5G40720, AT5G40830, AT5G40855, AT5G40860, AT5G40910, AT5G40960, AT5G40970, AT5G40980, AT5G41050, AT5G41060, AT5G41100, AT5G41110, AT5G41140, AT5G41180, AT5G41250, AT5G41310, AT5G41350, AT5G41380, AT5G41400,
AT5G41401, AT5G41450, AT5G41470, AT5G41490, AT5G41500, AT5G41550, AT5G41580, AT5G41605, AT5G41612, AT5G41620, AT5G41630, AT5G41685, AT5G41690, AT5G41720, AT5G41730, AT5G41740, AT5G41750, AT5G41760, AT5G41761, AT5G41765, AT5G41770, AT5G41800, AT5G41810, AT5G41920, AT5G41970,
AT5G42010, AT5G42050, AT5G42053, AT5G42146, AT5G42200, AT5G42223, AT5G42232, AT5G42235, AT5G42250, AT5G42280, AT5G42320, AT5G42325, AT5G42330, AT5G42350, AT5G42360, AT5G42370, AT5G42405, AT5G42420, AT5G42430, AT5G42500, AT5G42504, AT5G42570, AT5G42640, AT5G42655, AT5G42660,
AT5G42690, AT5G42720, AT5G42760, AT5G42830, AT5G42840, AT5G42850, AT5G42860, AT5G42895, AT5G42905, AT5G42910, AT5G42930, AT5G42940, AT5G42950, AT5G43000, AT5G43020, AT5G43030, AT5G43180, AT5G43200, AT5G43210, AT5G43230, AT5G43240, AT5G43390, AT5G43400, AT5G43401, AT5G43403,
AT5G43450, AT5G43455, AT5G43460, AT5G43535, AT5G43540, AT5G43560, AT5G43570, AT5G43680, AT5G43710, AT5G43745, AT5G43755, AT5G43790, AT5G43830, AT5G43910, AT5G43960, AT5G44005, AT5G44040, AT5G44050, AT5G44060, AT5G44080, AT5G44090, AT5G44150, AT5G44260, AT5G44286, AT5G44306,
AT5G44350, AT5G44410, AT5G44440, AT5G44530, AT5G44540, AT5G44550, AT5G44565, AT5G44568, AT5G44569, AT5G44578, AT5G44582, AT5G44705, AT5G44710, AT5G44720, AT5G44730, AT5G44770, AT5G44860, AT5G44894, AT5G44910, AT5G44940, AT5G44950, AT5G44973, AT5G45000, AT5G45020, AT5G45120,
AT5G45180, AT5G45190, AT5G45200, AT5G45220, AT5G45240, AT5G45280, AT5G45290, AT5G45310, AT5G45320, AT5G45360, AT5G45410, AT5G45440, AT5G45470, AT5G45475, AT5G45480, AT5G45500, AT5G45520, AT5G45540, AT5G45580, AT5G45590, AT5G45690, AT5G45700, AT5G45720, AT5G45740, AT5G45745,
AT5G45850, AT5G45910, AT5G45920, AT5G45960, AT5G45973, AT5G46010, AT5G46025, AT5G46070, AT5G46080, AT5G46115, AT5G46150, AT5G46160, AT5G46170, AT5G46190, AT5G46200, AT5G46220, AT5G46300, AT5G46500, AT5G46530, AT5G46550, AT5G46560, AT5G46595, AT5G46650, AT5G46710, AT5G46720,
AT5G46770, AT5G46780, AT5G46810, AT5G46840, AT5G46850, AT5G46870, AT5G46871, AT5G46874, AT5G46910, AT5G46915, AT5G46920, AT5G47000, AT5G47060, AT5G47130, AT5G47150, AT5G47160, AT5G47170, AT5G47180, AT5G47190, AT5G47260, AT5G47430, AT5G47435, AT5G47510, AT5G47540, AT5G47550,
AT5G47610, AT5G47635, AT5G47660, AT5G47700, AT5G47710, AT5G47730, AT5G47740, AT5G47800, AT5G47900, AT5G47920, AT5G47980, AT5G48020, AT5G48060, AT5G48175, AT5G48200, AT5G48220, AT5G48240, AT5G48290, AT5G48350, AT5G48360, AT5G48385, AT5G48420, AT5G48460, AT5G48465, AT5G48470,
AT5G48490, AT5G48500, AT5G48515, AT5G48595, AT5G48605, AT5G48630, AT5G48640, AT5G48650, AT5G48657, AT5G48660, AT5G48680, AT5G48690, AT5G48710, AT5G48730, AT5G48750, AT5G48800, AT5G48860, AT5G48900, AT5G48940, AT5G48960, AT5G48970, AT5G48980, AT5G49015, AT5G49040, AT5G49050,
AT5G49100, AT5G49110, AT5G49140, AT5G49152, AT5G49170, AT5G49215, AT5G49250, AT5G49260, AT5G49280, AT5G49320, AT5G49334, AT5G49350, AT5G49370, AT5G49380, AT5G49410, AT5G49440, AT5G49470, AT5G49530, AT5G49580, AT5G49610, AT5G49665, AT5G49680, AT5G49690, AT5G49700, AT5G49800,
AT5G49850, AT5G49900, AT5G49960, AT5G50010, AT5G50011, AT5G50012, AT5G50040, AT5G50070, AT5G50090, AT5G50115, AT5G50120, AT5G50130, AT5G50150, AT5G50220, AT5G50290, AT5G50310, AT5G50330, AT5G50340, AT5G50345, AT5G50370, AT5G50410, AT5G50450, AT5G50780, AT5G50801, AT5G50840,
AT5G50860, AT5G50900, AT5G50915, AT5G51105, AT5G51110, AT5G51190, AT5G51250, AT5G51270, AT5G51360, AT5G51410, AT5G51440, AT5G51470, AT5G51490, AT5G51510, AT5G51560, AT5G51570, AT5G51590, AT5G51610, AT5G51650, AT5G51795, AT5G51800, AT5G51840, AT5G51880, AT5G51920, AT5G52010,
AT5G52030, AT5G52070, AT5G52160, AT5G52270, AT5G52280, AT5G52430, AT5G52480, AT5G52490, AT5G52545, AT5G52547, AT5G52580, AT5G52660, AT5G52700, AT5G52730, AT5G52740, AT5G52750, AT5G52760, AT5G52840, AT5G52850, AT5G52882, AT5G52901, AT5G52940, AT5G52965, AT5G52970, AT5G52975,
AT5G53020, AT5G53030, AT5G53050, AT5G53090, AT5G53140, AT5G53144, AT5G53205, AT5G53240, AT5G53270, AT5G53360, AT5G53410, AT5G53420, AT5G53451, AT5G53486, AT5G53500, AT5G53570, AT5G53592, AT5G53680, AT5G53690, AT5G53710, AT5G53720, AT5G53730, AT5G53740, AT5G53750, AT5G53770,
AT5G53780, AT5G53790, AT5G53800, AT5G53810, AT5G53820, AT5G53880, AT5G53900, AT5G53910, AT5G53930, AT5G53990, AT5G54067, AT5G54145, AT5G54148, AT5G54170, AT5G54210, AT5G54240, AT5G54400, AT5G54460, AT5G54480, AT5G54531, AT5G54580, AT5G54660, AT5G54720, AT5G54780, AT5G54790,
AT5G54850, AT5G54855, AT5G54865, AT5G54870, AT5G54930, AT5G54950, AT5G54980, AT5G55055, AT5G55056, AT5G55100, AT5G55125, AT5G55140, AT5G55270, AT5G55430, AT5G55507, AT5G55530, AT5G55550, AT5G55560, AT5G55620, AT5G55650, AT5G55660, AT5G55690, AT5G55750, AT5G55770, AT5G55830,
AT5G55855, AT5G55856, AT5G55860, AT5G55900, AT5G55950, AT5G56040, AT5G56050, AT5G56060, AT5G56070, AT5G56075, AT5G56120, AT5G56200, AT5G56220, AT5G56240, AT5G56260, AT5G56365, AT5G56369, AT5G56430, AT5G56440, AT5G56460, AT5G56480, AT5G56520, AT5G56530, AT5G56570, AT5G56590,
AT5G56690, AT5G56710, AT5G56745, AT5G56790, AT5G56810, AT5G56880, AT5G56890, AT5G56920, AT5G56960, AT5G56975, AT5G56990, AT5G57010, AT5G57035, AT5G57040, AT5G57060, AT5G57080, AT5G57123, AT5G57130, AT5G57150, AT5G57181, AT5G57210, AT5G57270, AT5G57330, AT5G57391, AT5G57410,
AT5G57480, AT5G57500, AT5G57510, AT5G57567, AT5G57580, AT5G57640, AT5G57710, AT5G57720, AT5G57730, AT5G57750, AT5G57790, AT5G57820, AT5G57840, AT5G57860, AT5G57887, AT5G57910, AT5G58000, AT5G58020, AT5G58030, AT5G58110, AT5G58120, AT5G58200, AT5G58340, AT5G58370, AT5G58375,
AT5G58390, AT5G58410, AT5G58610, AT5G58640, AT5G58784, AT5G58787, AT5G58900, AT5G58950, AT5G59000, AT5G59050, AT5G59055, AT5G59080, AT5G59105, AT5G59110, AT5G59140, AT5G59170, AT5G59210, AT5G59330, AT5G59350, AT5G59360, AT5G59390, AT5G59450, AT5G59460, AT5G59480, AT5G59490,
AT5G59500, AT5G59540, AT5G59660, AT5G59700, AT5G59732, AT5G59760, AT5G59770, AT5G59790, AT5G59830, AT5G59940, AT5G60140, AT5G60142, AT5G60150, AT5G60190, AT5G60270, AT5G60370, AT5G60400, AT5G60470, AT5G60530, AT5G60548, AT5G60553, AT5G60580, AT5G60610, AT5G60630, AT5G60650,
AT5G60680, AT5G60700, AT5G60710, AT5G60720, AT5G60730, AT5G60760, AT5G60820, AT5G60966, AT5G61090, AT5G61120, AT5G61140, AT5G61190, AT5G61260, AT5G61330, AT5G61345, AT5G61370, AT5G61412, AT5G61445, AT5G61470, AT5G61520, AT5G61530, AT5G61560, AT5G61570, AT5G61590, AT5G61680,
AT5G61890, AT5G61997, AT5G62080, AT5G62150, AT5G62260, AT5G62290, AT5G62550, AT5G62560, AT5G62576, AT5G62620, AT5G62627, AT5G62660, AT5G62720, AT5G62780, AT5G62800, AT5G62820, AT5G62860, AT5G62890, AT5G62900, AT5G62910, AT5G62960, AT5G63020, AT5G63063, AT5G63135, AT5G63180,
AT5G63220, AT5G63250, AT5G63260, AT5G63410, AT5G63490, AT5G63500, AT5G63520, AT5G63680, AT5G63710, AT5G63740, AT5G63905, AT5G63930, AT5G63940, AT5G63990, AT5G64030, AT5G64130, AT5G64150, AT5G64190, AT5G64220, AT5G64250, AT5G64341, AT5G64342, AT5G64343, AT5G64400, AT5G64460,
AT5G64572, AT5G64600, AT5G64650, AT5G64710, AT5G64735, AT5G64816, AT5G64830, AT5G64850, AT5G64855, AT5G64950, AT5G65000, AT5G65005, AT5G65100, AT5G65170, AT5G65180, AT5G65220, AT5G65240, AT5G65250, AT5G65290, AT5G65300, AT5G65305, AT5G65320, AT5G65440, AT5G65445, AT5G65490,
AT5G65535, AT5G65575, AT5G65590, AT5G65600, AT5G65650, AT5G65660, AT5G65687, AT5G65920, AT5G65980, AT5G66005, AT5G66010, AT5G66050, AT5G66070, AT5G66150, AT5G66370, AT5G66420, AT5G66430, AT5G66440, AT5G66500, AT5G66550, AT5G66560, AT5G66600, AT5G66607, AT5G66658, AT5G66710,
AT5G66780, AT5G66815, AT5G66817, AT5G66820, AT5G66840, AT5G66930, AT5G66950, AT5G67000, AT5G67020, AT5G67090, AT5G67120, AT5G67130, AT5G67140, AT5G67170, AT5G67200, AT5G67340, AT5G67350, AT5G67430, AT5G67460, AT5G67490, AT5G67550, AT5G67610, AT5G67620, AT5G67630, AT5G67640,
ATARD2, ATAUX2-11, ATB BETA, ATB' ALPHA, ATB' DELTA, ATB' GAMMA, ATBET12, ATBETAFRUCT4, ATBFRUCT1, ATBRXL2, ATC, ATCAD4, AtCDC48C, ATCHX1, ATCHX7, ATCHX8, ATCOAE, ATCRT1, ATCS, ATCSA-1, ATCSLC08, ATCTH, ATDAD1, ATE1, ATE2F2,
ATFP8, ATG12A, ATG18C, ATG18D, ATG18G, ATG18H, ATG2, ATG8C, ATG8E, ATGP4, ATH1, ATH13, ATHB-15, ATHB13, AtHB23, ATHM2, ATHM3, AtIPCS1, AtIPCS2, ATK2, ATK3, ATK4, ATL3, ATL4, ATL4H,
ATL5, ATL6, ATL63, ATL9, ATLIG4, ATLP-1, ATM, ATM1, ATM2, ATMAK3, ATMAP4K ALPHA1, ATMAP65-6, ATMND1, ATMPK13, AtMT4b, AtMYB103, ATMYC1, ATN, ATN1, ATPK7, ATPMEPCRD, ATPQ, ATPXG2, ATRPAC42, ATRX,
ATRZ-1A, AtRZ-1b, ATS2, AtS40-3, ATSAC1, ATSDI1, ATSERAT3;1, ATSIK, ATSK12, ATTPPA, ATTPS6, ATUBC2-1, AtVEX1, ATX1, ATXRCC1, ATZW10, AUD1, AUF1, AUG2, AUG3, AUG4, AUG6, AUG7, AUL1, AUR1,
AUX1, AVA-P2, AVP1, AXR4, AZG2, B120, B160, BAC2, BAK1, BAM2, BAM3, BAM4, BAM5, BAN, BAP2, BARS1, BAS1, BAT5, BB, BBD1, BBX12, BBX13, BBX14, BBX15, BBX16,
BBX17, BBX19, BBX26, BBX28, BBX30, BBX8, BCA3, BCA4, BCAT7, BCE2, BEE2, BEH1, BEH3, BEL10, BES1, BETA-OHASE 1, BETA-OHASE 2, BETA-VPE, BG5, BGAL1, BGAL10, BGAL15, BGAL3, BGAL4, BGAL9,
BGLU1, BGLU14, BGLU15, BGLU16, BGLU17, BGLU2, BGLU28, BGLU3, BGLU36, BGLU4, BGLU40, BGLU41, BGLU46, BGLU47, BGLU6, BGLU7, BGLU9, BG_PPAP, bHLH071, bHLH104, bHLH121, bHLH39, BIK1, BIN2, BKI1,
BLH11, BLH5, BLH6, BLH7, BLI, BLT, BME3, BMY3, BNQ2, BNS, BOA, BOB1, BON2, BON3, BOP2, BOR1, BOU, BPA1, BPC2, BPC3, BPM1, BPM2, BPM6, BPS2, BRC1,
BRCA2(IV), BRCA2B, BRCC36A, BRCC36B, BRD4, BRG1, BRG2, BRG3, BRI1, BRIZ1, BRK1, BRL1, BRL2, BRL3, BRX-LIKE3, BRXL4, BSK1, BSK10, BSK11, BSK2, BSK5, BSK6, BSK7, BSK8, BSL1,
BSL2, BSMT1, BSU1, BTI2, BTS, BUBR1, BXL1, bZIP16, bZIP19, bZIP2, BZIP25, BZIP27, bZIP3, bZIP4, bZIP43, bZIP44, bZIP5, bZIP52, BZIP53, bZIP58, bZIP6, bZIP7, bZIP70, BZIP9, BZO1,
BZO2H1, BZO2H3, BZR1, BZS1, c-NAD-MDH2, c-NAD-MDH3, C/VIF1, C/VIF2, C2, CA1, CA2, CAB2, CAD1, CAD5, CAK4, CALS1, CalS7, CAM1, CAM4, CAM5, CAM8, CAMBP25, CAND1, Cand1, CARA,
CARB, CASP, CASP3, CASP5, CAT2, CAT3, CAT8, CAX5, CAX7, CB5-B, CB5-C, CB5-E, CB5LP, CBF1, CBF4, CBL10, CBL7, CBSX5, CBSX6, CCA1, CCB1, CcdA, CCH, CCMH, CCOAMT,
CCoAOMT1, CCP1, CCP2, CCP3, CCR1, CCR2, CCR3, CDC20.4, cdc2cAt, CDC48, CDF1, CDF2, CDI, CDKB2;1, CDKB2;2, CDKD1;1, CDPK2, CDPK6, CDPK9, CDPMEK, CDS1, CDS2, CDS4, CDT1, CEF,
CEL2, CEL3, CEN2, CENP-C, CEP1, CER7, CERK1, CES101, CESA10, CESA5, CESA6, CESA9, CF9, CGLD27, CH1, CHI, ChiC, CHIL, CHR11, CHR23, chr31, CHR34, CHR38, CHR4, CHUP1
